Organism: Homo sapiens
Source: miEAA, NPInter precursor

microRNAs (1):
- hsa-mir-30c-1

microRNA set: CCDC88C
